SIRT3
Homo sapiens, miEAA, miRTarBase mature

microRNAs (12):
- hsa-miR-3160-3p
- hsa-miR-495-5p
- hsa-miR-302a-5p
- hsa-miR-455-3p
- hsa-miR-6499-3p
- hsa-miR-421
- hsa-miR-4487
- hsa-miR-558
- hsa-miR-5694
- hsa-miR-6771-3p
- hsa-miR-6516-5p
- hsa-miR-1247-3p
